Organism: Drosophila melanogaster
Source: Gene Ontology annotations
Aspect: biological process
Evidence codes: IGI genetic interaction

Genes annotated directly (1):
- tll (tailless): involved in, IGI with amon PMID:24495972; IGI with Cadps PMID:24495972

Further genes annotated to more specific terms (77):
- Sec8 (Secretory 8)
- gammaSnap1 (gamma Soluble NSF attachment protein 1)
- nej (nejire)
- rogdi (rogdi)
- Sec5 (Secretory 5)
- Obp56h (Odorant-binding protein 56h)
- Syx1A (Syntaxin 1A)
- CASK (CASK)
- Sec10 (Secretory 10)
- Sytbeta (Synaptotagmin beta)
- Syt4 (Synaptotagmin 4)
- wls (wntless)
- Exo84 (Exocyst 84)
- cac (cacophony)
- Mctp (Multiple C2 domain and transmembrane region protein)
- mfr (misfire)
- Exo70 (Exocyst 70)
- CanB (Calcineurin B)
- unc-13-4A (unc-13-4A)
- por (porcupine)
- Arf6 (ADP ribosylation factor 6)
- DCTN1-p150 (Dynactin 1, p150 subunit)
- Rep (Rab escort protein)
- Rab3 (Rab3)
- Arf1 (ADP ribosylation factor 1)
- Syn (Synapsin)
- Arl2 (ADP ribosylation factor-like 2)
- Syt7 (Synaptotagmin 7)
- Syt1 (Synaptotagmin 1)
- Rop (Ras opposite)
- stmA (stambha A)
- Snap29 (Synaptosomal-associated protein 29kDa)
- Gdi (GDP dissociation inhibitor)
- shi (shibire)
- Sec6 (Secretory 6)
- Snap25 (Synaptosomal-associated protein 25kDa)
- CDase (Ceramidase)
- nSyb (neuronal Synaptobrevin)
- Rab3-GEF (Rab3 GDP-GTP exchange factor)
- Sytalpha (Synaptotagmin alpha)
- Snapin (SNAP associated protein)
- veli (veli)
- Nsf2 (N-ethylmaleimide-sensitive factor 2)
- Hip14 (Huntingtin-interacting protein 14)
- cpx (complexin)
- brp (bruchpilot)
- unc-13 (unc-13)
- Arl8 (ADP ribosylation factor-like 8)
- alphaSnap (alpha Soluble NSF attachment protein)
- Letm1 (Leucine zipper and EF-hand containing transmembrane protein 1)
- Rab3-GAP (Rab3 GTPase activating protein)
- Chc (Clathrin heavy chain)
- Vap33 (VAMP-associated protein 33kDa)
- Syx16 (Syntaxin 16)
- Esyt2 (Extended synaptotagmin-like protein 2)
- DCAF12 (DDB1 and CUL4 associated factor 12)
- Fife (fife)
- Syngr (Synaptogyrin)
- Vps45 (Vacuolar protein sorting 45)
- mth (methuselah)
- Syb (Synaptobrevin)
- Cadps (Calcium-dependent secretion activator)
- comt (comatose)
- Frq2 (Frequenin 2)
- Hsc70-4 (Heat shock protein 70 cognate 4)
- ric8a (ric8a)
- Csp (Cysteine string protein)
- Rim (Rab3 interacting molecule)
- HDAC6 (Histone deacetylase 6)
- Snap24 (Synaptosomal-associated protein 24kDa)
- Scamp (scamp)
- Arl1 (ADP ribosylation factor-like 1)
- stac (staccato)
- Rph (Rabphilin)
- gammaSnap2 (gamma Soluble NSF attachment protein 2)
- CanB2 (Calcineurin B2)
- Frq1 (Frequenin 1)

GO term: signal release
The process in which a signal is secreted or discharged into the extracellular medium from a cellular source.
Identifier: GO:0023061
Synonyms: signal secretion
Parent terms: is a secretion by cell; part of cell-cell signaling
Child terms with annotated genes: hormone secretion (1); Wnt protein secretion (2); signal release from synapse (74)
